subcommissural organ
Homo sapiens, Harmonizome dataset TISSUES Text-mining Tissue Protein Expression Evidence Scores

An ependymal derivative located at the junction of the third ventricle and the cerebral aqueduct, secreting somatostatin. (BRENDA Tissue and Enzyme Source Ontology, BTO_0001820)

Set type: tissue
Association: protein-tissue associations from automated text-mining of biomedical literature
Measurement: association by text-mining

Genes (94):
- RFX4 (regulatory factor X4)
- PTPRS (protein tyrosine phosphatase receptor type S)
- ZFHX4 (zinc finger homeobox 4)
- RFX3 (regulatory factor X3)
- GLO1 (glyoxalase I)
- TNPO2 (transportin 2)
- SYT17 (synaptotagmin 17)
- MGAT4C (MGAT4 family member C)
- DAGLB (diacylglycerol lipase beta)
- GFAP (glial fibrillary acidic protein)
- TNPO1 (transportin 1)
- TNPO3 (transportin 3)
- DAGLA (diacylglycerol lipase alpha)
- HSD11B2 (hydroxysteroid 11-beta dehydrogenase 2)
- LDLR (low density lipoprotein receptor)
- TTR (transthyretin)
- MARCHF7 (membrane associated ring-CH-type finger 7)
- CFHR1 (complement factor H related 1)
- SPON1 (spondin 1)
- ZFHX3 (zinc finger homeobox 3)
- MTNR1A (melatonin receptor 1A)
- CLDN3 (claudin 3)
- RGS16 (regulator of G protein signaling 16)
- COL11A1 (collagen type XI alpha 1 chain)
- LCN1 (lipocalin 1)
- PSMD4 (proteasome 26S subunit ubiquitin receptor, non-ATPase 4)
- FANCC (FA complementation group C)
- MSX1 (msh homeobox 1)
- SST (somatostatin)
- OXT (oxytocin/neurophysin I prepropeptide)
- SCGB1D1 (secretoglobin family 1D member 1)
- VWF (von Willebrand factor)
- CX3CL1 (C-X3-C motif chemokine ligand 1)
- ZHX2 (zinc fingers and homeoboxes 2)
- NR3C2 (nuclear receptor subfamily 3 group C member 2)
- SAG (S-antigen visual arrestin)
- PRAME (PRAME nuclear receptor transcriptional regulator)
- FOXJ1 (forkhead box J1)
- SLC22A3 (solute carrier family 22 member 3)
- TP73 (tumor protein p73)
- NES (nestin)
- UGDH (UDP-glucose 6-dehydrogenase)
- PRKG1 (protein kinase cGMP-dependent 1)
- POU4F2 (POU class 4 homeobox 2)
- OTX1 (orthodenticle homeobox 1)
- DAB2 (DAB adaptor protein 2)
- SLC7A5 (solute carrier family 7 member 5)
- FANCD2 (FA complementation group D2)
- TNR (tenascin R)
- PCSK2 (proprotein convertase subtilisin/kexin type 2)
- NPS (neuropeptide S)
- HOXD13 (homeobox D13)
- MGLL (monoglyceride lipase)
- ENO2 (enolase 2)
- NPPC (natriuretic peptide C)
- SOX4 (SRY-box transcription factor 4)
- RFX1 (regulatory factor X1)
- SOX3 (SRY-box transcription factor 3)
- AVP (arginine vasopressin)
- NPAT (nuclear protein, coactivator of histone transcription)
- BCAN (brevican)
- CALCA (calcitonin related polypeptide alpha)
- NCAN (neurocan)
- SCG5 (secretogranin V)
- HGFAC (HGF activator)
- WDFY2 (WD repeat and FYVE domain containing 2)
- PAX2 (paired box 2)
- ASMT (acetylserotonin O-methyltransferase)
- TAC1 (tachykinin precursor 1)
- CDH11 (cadherin 11)
- CREB1 (cAMP responsive element binding protein 1)
- SYP (synaptophysin)
- EN1 (engrailed homeobox 1)
- APLNR (apelin receptor)
- GLUL (glutamate-ammonia ligase)
- OPN4 (opsin 4)
- SOCS2 (suppressor of cytokine signaling 2)
- CDH2 (cadherin 2)
- CISH (cytokine inducible SH2 containing protein)
- CDKN1C (cyclin dependent kinase inhibitor 1C)
- ACP3 (acid phosphatase 3)
- NPPA (natriuretic peptide A)
- TJP1 (tight junction protein 1)
- WNT1 (Wnt family member 1)
- NCAM1 (neural cell adhesion molecule 1)
- MDK (midkine)
- PTN (pleiotrophin)
- AANAT (aralkylamine N-acetyltransferase)
- ACO2 (aconitase 2)
- RDX (radixin)
- GAL (galanin and GMAP prepropeptide)
- DES (desmin)
- MSX2 (msh homeobox 2)
- KNG1 (kininogen 1)
